GO term: positive regulation of myoblast differentiation
Species: Xenopus tropicalis
Database: Gene Ontology annotations
Description: Any process that activates or increases the frequency, rate or extent of myoblast differentiation. A myoblast is a mononucleate cell type that, by fusion with other myoblasts, gives rise to the myotubes that eventually develop into skeletal muscle fibers.
Identifier: GO:0045663
Synonyms: up regulation of myoblast differentiation; up-regulation of myoblast differentiation; upregulation of myoblast differentiation
Parent terms: is a positive regulation of cell differentiation; is a regulation of myoblast differentiation
Regulates: positively regulates myoblast differentiation
Aspect: biological process
Evidence codes: IBA biological aspect of ancestor; ISS sequence or structural similarity

Genes annotated directly (2):
- akirin1 (akirin 1): acts upstream of or within, ISS | involved in, IBA
- rbm24 (RNA binding motif protein 24): acts upstream of or within, ISS

Genes annotated directly: involved in, IBA (4):
myf5, myf6, myod1, myog
